# brain (part 2 of 3)

Organism: Homo sapiens
Source: Harmonizome dataset TISSUES Text-mining Tissue Protein Expression Evidence Scores
Set type: tissue
Association: protein-tissue associations from automated text-mining of biomedical literature
Measurement: association by text-mining

1: The portion of the vertebrate central nervous system that constitutes the organ of thought and neural coordination, includes all the higher nervous centers receiving stimuli from the sense organs and interpreting and correlating them to formulate the motor impulses, is made up of neurons and supporting and nutritive structures, is enclosed within the skull, and is continuous with the spinal cord through the foramen magnum. Also named encephalon. 2: A nervous center in invertebrates comparable in position and function to the vertebrate brain. (BRENDA Tissue and Enzyme Source Ontology, BTO_0000142)

Genes, continued:
RAB27A, CBLN4, CTLA4, NPAS1, IRX6, CSK, CHM, KHDRBS3, KIF5A, AP1G1, CENPV, LIPC, KCNQ4, SYCN, IDH3A, BRSK2, TLR7, MARK1, LRRTM3, MAL, SYT11, DAXX, MYOD1, NCOR1, PTPRR,
IL31RA, HSPB8, SAT1, TLR1, AUTS2, PCDH19, COQ9, HTR6, CAPNS1, HTR3B, GPANK1, SEMA5A, PAX8, GABRG1, HYCC1, UCP3, HAPLN1, SLC24A3, NRG3, SERF1A, SERF1B, TNFRSF21, DGKZ, CMAS, CPD,
CD81, EPGN, RXFP4, CFL1, CSF1, FRS2, IFIT1, GRID2IP, RND3, NR2C2, GADD45B, EXOSC3, FOXO6, H3C6, FGF4, EFNA1, UTS2R, NDRG4, CNBP, GPRC5B, S100A4, SREBF1, FGF22, SNHG12, DLGAP2,
ECE2, BEST1, SERPINB8, NLRP12, SCD5, STAT6, NDUFA5, OAT, DCN, DVL2, PTTG1IP, RAMP2, RFC2, A4GALT, TNFRSF12A, PI3, ERCC2, REM2, ADARB1, TBK1, BGLAP, SLC12A1, PLXND1, CADM3, DOCK1,
SNTA1, CPZ, PRMT8, CBR1, ACOT7, LANCL1, FGF5, KIF21A, HES6, RTN4RL2, GIT1, SIX5, AKAP13, MSH6, CBLIF, GFER, HOXB9, ABCD2, DOCK3, SLC12A7, OR10K2, SLC6A15, KEL, ZIC5, HES1,
AK1, MRPL49, NLRP1, MEGF10, SLC29A2, CIRBP, ILK, AASDHPPT, PRB3, TXNL1, LRP6, PRP4K, SREBF2, CADPS2, CYP27A1, MT2A, H3C3, ABHD12, H3C10, HTRA1, MLXIPL, ABCB6, TCF7L2, MGAT5B, SP4,
PPA1, GAA, IFNA2, SLC7A5, SHMT1, SET, DRAXIN, PNPLA2, CCDC88A, RBPMS, ATP5F1B, GNAO1, XPO1, XPA, TLX3, GGA3, ACSS2, YBX1, LMNA, SLC8A3, ANXA6, GGT2P, ARHGEF7, CYP7B1, ADAM28,
ZFYVE9, ITPKA, TLK1, GPM6B, DLGAP3, AASS, PRRT2, PACRG, APBB2, H3C1, PRKCI, RAG1, DNM3, GRK6, NRF1, NPY1R, ACKR1, AXIN2, ABCC2, PROCR, MCM2, GAS1, PDE7B, TIAM2, SNN,
ASPH, TGOLN2, FBP1, PDIA3, IRX3, CYREN, GTF2I, RGS6, SLC10A4, SNPH, SOX6, GBX1, FZD3, CREB3L1, LIG3, ALS2, HADHA, GATA3, CHRNA2, SLC19A3, ZIC3, HMGCL, ATXN10, C1R, SH3BP5,
GALT, EHD1, LMAN1, MRC1, SHC2, MYT1L, ALOX12, B4GALNT2, NIN, PKIA, ATP8A2, ALG10, MAF, GPR85, EWSR1, GPR12, KCNIP4, IMPA2, INPP1, PFKL, ETS1, HLA-DMA, GK, MAP1LC3B, AFF2,
CDAN1, EPN1, FOXN4, STX2, TUB, ZDHHC17, VDAC2, NECAP1, CD19, MLNR, INSM1, CTNNA1, FGF13, SH3GL3, ARHGAP35, EIF2AK4, ATP6AP2, STX12, TRIM3, ME2, GLRA2, FBL, ALG1, APOH, NRG2,
PLK4, GFRA2, CCN1, TTBK1, CLCN2, INTU, FOLR1, MCRIP2, PLXNB2, BEND5, CCL20, CACNG3, MCOLN1, USF1, TCF12, SYT12, MAPKAPK2, MMP24, UHMK1, CDK6, KLK3, AFM, STIL, C1S, SLC24A4,
NDUFV2, GPHA2, SLC4A8, FOXRED1, ITPKB, GDE1, SERPINF2, SLCO4A1, MAB21L2, LDHC, CYP26C1, AATF, DHTKD1, IFITM3, CUL1, NCKIPSD, FUT2, TRPM8, COCH, TET1, ECEL1, STAU2, PPP2R2C, RGMB, CTNND1,
OMD, CCL4L2, PRICKLE1, KCNAB3, TFF2, KCNH3, PHLDB1, LBX1, CUTA, CYBB, KCNN2, NR2F1, ADAM11, CCDC26, BBOX1, IL3, NID1, CYS1, BMP8B, SLC12A2, ACVR1C, CDK5R2, RBSN, SLC20A2, CCL4L1,
WIF1, SYNM, RAI1, LIPE, NGEF, MMP10, CHST11, CHST10, KIF1B, DLL4, STRN4, CNGA3, KCNH2, FNDC3A, FAIM2, ME3, RPE65, SEZ6, MVP, MYH10, HNRNPU, FXYD7, ARHGEF1, DAPK1, HAMP,
SEPTIN3, TGIF2, EDN2, SULF1, CYP2C19, ERG, CXCR1, MUC5B, SOX14, UGT1A3, GADD45G, PRKD3, NNMT, CXCL14, CHST8, BHLHE40, SRSF2, CPN1, IL34, LFNG, ISG15, ADGRL2, ATP5F1A, FZD4, PURA,
ATF5, SEPTIN4, RNASE2, SP3, UNC13C, MLH1, FSIP1, ARNT, RWDD3, PCDH8, GLRB, KCND2, LINS1, ADGRL3, CDH10, CPA2, BARHL2, SIX1, FOXO3, LRFN2, ARF5, SYT5, GABRG3, FRMD7, PTPRG,
SLC9A1, DROSHA, CA7, PSIP1, PDHB, TAF1L, ALDOA, KCNK6, PARG, PAQR8, IGHMBP2, NOC2L, ALDH7A1, CYP2A6, NR2E3, SYBU, LMO1, HADH, EMP3, TDP2, S100A8, CMKLR2, RAPGEF2, BCR, NDUFS4,
GRK5, F10, RND1, PCDH15, VHL, KRT8, ADGRV1, SLC10A2, RAB3GAP2, BLVRB, NGDN, SLC18A1, CD22, CA6, NR1I3, SLC9A6, NDFIP1, GLRA3, CTTNBP2, TMEM18, ACSL4, GATM, PLK1, GTF2IRD1, TGFBR1,
CLSTN2, TIE1, CXADR, BRWD1, PID1, AMY2A, PCYT1A, EBF1, TFAP2B, SPHK2, ERMN, RAB18, KIF11, GNPAT, CA10, HSPG2, SCP2, ST6GALNAC3, PTDSS2, CALHM1, TPM3, DLAT, STIM2, APBA3, AMFR,
TLK2, CYP2U1, BTBD9, GRAP2, PEPD, SRGN, UBA1, EPHA6, DDR1, FH, MRTFA, LMO3, RTN2, KIFAP3, DST, S100A1, IL1R2, RIC3, CXCL13, PSMB4, RASGRP1, SOD3, ME1, PDE9A, CHL1,
H1-0, TYMP, SUFU, BBC3, DKK3, RBM3, DCLK2, KIF23, ADD3, CCL7, HRH4, MBNL1, REXO2, TFF3, TIPARP, PI4K2A, ASPSCR1, SERPINB3, DGKB, BCAM, SLITRK6, SPON1, KCNIP1, BRD2, HOXB5,
LYPLA1, STMN4, DFFB, TRPV3, SERINC2, TUBB, BTG2, ACRBP, SKOR1, EXTL3, DNASE2, CDH9, RAP1A, CNDP1, NPVF, PDXP, MAPK8IP1, SIAE, TENM4, RIGI, SHISA9, VAX2, IRAK1, CYTL1, TP73,
STK25, ITGAL, B3GAT2, CLDN3, PDPK1, PLA2G2D, GYPC, RTKN, FOXC1, KCNN1, POU6F1, DLL3, FEZF1, TOP2B, SLC9A7, SMOX, AKAP1, MGRN1, TIMP4, C1QA, SLC35A2, SPAG11A, IHH, SRSF1, CCNA2,
ROCK1, PTGES2, FCSK, WASL, XRCC1, CHD4, DNASE1, UGT1A6, CAMTA1, CDSN, GCNT2, FECH, AMPD2, SLC25A20, COASY, TXNIP, ASPN, SCAMP5, SDCBP, COX20, CRYM, CD55, SDHD, FDPS, IKBKB,
PKD1, TRAF3, ESRRG, SOX21, GSTT1, NEUROG3, CCNG1, TMPO, SKOR2, HM13, RLN1, ENO3, S1PR3, PEX19, DDHD2, CDH13, CACNG2, PACSIN2, FPR1, HLA-A, TCF3, CRB2, PLAAT5, SELL, HEY1,
PSMA2, PTPN6, KIF3B, NCK2, CRYAA, SLC30A4, IFITM2, ST8SIA6, TMSB10, FEN1, PIP4K2A, NEU4, PCBD1, PDE1C, ATF1, KDM1A, WNT3, AKT2, VTA1, FZD10, PRCC, ENTPD8, BMP1, MMP25, UNC5D,
DISP1, NALCN, THBS4, KHDRBS1, MIR212, TRPM5, COX10, RBMS1, GRIK3, NTN4, JAKMIP1, CXXC5, GPRIN1, LNPEP, PEG10, WIPF2, KCNT1, RPS6KA3, EP300, MAPK7, GSTT4, KRT20, P4HTM, CIITA, HSPBP1,
KTN1, NETO2, ELOVL5, HAS1, CELF1, TRIM65, CC2D2A, BMP2K, CSN2, PIP5K1B, ACAD9, CCND3, PIP5K1C, RARB, AMBRA1, EPHA1, PCDH18, SYNE1, SLC5A8, H2BC26, H2BC18, SEMA3B, STAT5A, H2BC9, SPMIP8,
IFNGR1, PMM1, CYTH1, MRGPRX2, EIF2B4, TFPI, RANBP2, CAMK1G, H2BC5, SCN2B, ATP2A2, NCDN, TCF7, KCTD12, PBX3, NDUFS3, GDF15, IQGAP1, CCR7, CASQ2, ICMT, DUSP8, SLK, H2BC1, NONO,
DENR, NISCH, PDLIM4, SEPTIN8, MYO6, CA9, EEF2K, MRAP2, FLRT3, KLHL27, DYNLRB1, SEMA4C, ENTPD4, NOX1, FCN3, ATL1, KAT2B, MACROH2A1, OR13H1, ITGB8, MAST4, SLC3A2, RPTOR, UCHL3, TAL2,
ADNP2, ARHGEF6, WASF3, RAG2, GCNT4, GSTO1, EFNA4, SPAG11B, SLITRK2, VAC14, KIFC3, SLC9A9, PFAS, SUB1, GZMM, HMGB2, MKRN3, ARHGAP26, RAPH1, EHHADH, CDH3, ACTA1, RANBP9, ACTL6A, KLK7,
CLCA4, HIGD1B, MS4A6A, ANKRD23, PRG4, CELSR2, ACP2, NR2F2, TYK2, CNTLN, CACNA2D2, IRS4, CFTR, NUMA1, CPLX3, AMBP, MYOG, TSPAN2, STRA6, TBCA, EIF4G1, BMPR1A, CDKN3, MATN3, CD80,
NOTO, AGO1, UBIAD1, HAPLN2, CCS, TTC3, CASQ1, NEU1, AKAP9, NSDHL, NELFCD, BAG5, PDE8A, KCNIP3, KLF7, CYP2C9, SERPINI1, BMAL2, H2BC7, H2BC4, BCL6, SORCS3, ATXN1L, S100G, FZD2,
NAB2, PIK3CG, GAS7, MAT1A, CERS4, AIRE, ADAMTS3, LSS, NME1, CYP11B1, LIMK2, CLTC, PDE11A, CD24, MEFV, RPL37, DAGLB, ADAMTS13, PQBP1, CAMK2N2, GNB1, SHPK, NVL, SLC10A1, GNG7,
COPS5, PTGDR, SOX13, SAA1, S100A13, FUT9, INPP5E, HMX2, ADPRH, SETX, SLC13A3, LEFTY1, SPOCK2, ABR, PANX3, TP53INP1, DNAJA1, CEBPZ, TUBA8, TGM5, EXOC3, ACOX1, UPP1, VEZF1, CACNA1D,
MTO1, RAP1B, OPCML, CUL5, ARHGAP4, CCL21, CNGA2, H1-1, NXPH1, PTGES3, PSMD4, LRIG1, SCN5A, GPHB5, GGA1, STX4, ACOT13, GABPB1, PAFAH1B3, LTB4R, HAVCR1, RNF19A, TMED10, HSPH1, NENF,
AOX1, AGAP3, CTNNA3, RGS17, TRIM25, ERC2, HAL, PALLD, PPP1R14A, RAMP3, CDK18, IVD, PAX5, IMMP2L, GLRX, CEP152, KCTD11, HLA-DRB1, CCT2, ARHGDIG, NUDC, ADAMTS4, ZNF503, STUB1, TXN2,
VSX1, CSF2RA, HS6ST1, CILK1, H2AC8, H2AC4, CYFIP2, NCOA2, TOB1, ENPP1, CTXN2, RARA, LIG4, HK2, DAB1, DGKQ, NTNG1, CDKN2B, CUL3, OPN5, BLOC1S6, SMR3A, CLIC1, IFNG, HNF1B,
RGS3, CLSTN3, DMRT3, INSRR, TXNRD1, ERCC1, PIK3R3, ETV3, RLN2, UCK1, CNRIP1, PCDH20, NKX6-3, HYDIN, GAK, FGA, MN1, RS1, HMGCS1, UCKL1, TUBB2A, CAPZA2, SIX2, RAB43, CHEK1,
CHST15, EFHD2, PLPP6, IL4R, CTNS, MAPK13, DACH2, PLCB3, MSTO1, CAPN1, HVCN1, DGKE, CERK, F12, ACADS, RBM4, BNIP2, PIK3R2, WNK1, NAV2, RXRG, SHF, KRT7, B4GALT6, TNIK,
THEM4, PTCH2, HCCS, MYB, FDFT1, PHF6, SELENBP1, RALGAPA1, DSCAML1, PREB, KLF6, A1CF, FSCN2, CDH12, ACBD3, PTPN5, KLKB1, ZFHX4, DGUOK, HAGH, CDK11A, GPNMB, OCRL, FAU, NBPF1,
ACYP1, DPP9, RHAG, FBXO7, SYT9, ESPL1, ICA1, DYM, RCAN2, ZFYVE1, CDCA7L, SPAG6, WWOX, RHOQ, S1PR2, CD99, NCR3, CORO7, PRDX4, SH3GL1, ACTN1, POLR3B, SNRNP70, MEIS3, SRRM2,
DGKA, ACYP2, ULK1, BTD, RDH10, CELF2, COG2, RPGRIP1, IQSEC2, APOA4, AMY1C, AMY1B, MAN2B1, S100A5, ZBTB20, CYBA, SCGB2A1, HIVEP2, PFKP, AMY1A, HMX1, SYNGR1, ADD1, ERP29, MIXL1,
RAD50, PPP1R9A, LDHAL6A, PPP1R3C, SRM, SEMA3D, RASGRF2, MX2, PIK3C3, SUCLG1, GCNT1, ETS2, CES1, DCT, BIRC2, TOP3A, SLC4A5, RPLP0, KHSRP, KCNMB4, GNE, UBE2I, CLCA2, PNLIP, WNK3,
DSP, BIRC3, E2F5, PTDSS1, DRAM1, CPT1A, NECAB2, KCNG1, SGCA, GLP2R, FANCL, CAMK2D, CYP17A1, MICAL1, PARP2, TLE2, LGTN, SEPTIN2, TIMM23, TAPBP, CPNE6, C5, EEF1A2, MAPK12, CPSF4,
UCK2, IRF2BPL, SLC7A4, ANXA4, STAB2, IPO8, AGFG2, ASIC3, PHYHIP, SLC25A22, MPP3, GPR61, SUMF1, LIM2, SLC23A2, TLR8, NPBWR2, BSCL2, MIR145, MBD1, EPRS1, ZNHIT2, VAMP4, SRGAP1, BRDT,
KCNK3, HSPB2, CIC, EPHX1, CCR8, LTK, HDLBP, ST8SIA1, CDA, LGI4, H2AC14, H2AC7, MERTK, CDKL2, ASTN2, ATP10A, H2AC12, FXYD5, ABCE1, H2AJ, MYCL, TARBP2, PLOD1, RCC1, GSC2,
NEDD4L, ILF3, KCTD15, USP14, FLT4, CD276, NDUFV1, OSTM1, PRRX2, HPGD, MACROH2A2, ELMO1, GDF9, SCAMP1, CDH23, SOS1, KLK11, TBXA2R, ALAS1, THPO, DCK, PWP2, CD3D, YKT6, NAB1,
KIFC2, ST3GAL5, GAB2, WLS, H2AC17, MVK, TUBA4A, NKAIN1, H2AB1, UBE4B, GPR15, H2AZ2, SCN7A, H2AB2, XPR1, MT4, MCAT, KRT5, ARVCF, PIAS3, ENSA, ORAI1, H2AC11, MRS2, ISYNA1,
HIC1, SH3RF1, CSMD1, NUCLEOLIN, AKR1D1, ZCCHC12, PITRM1, GDF7, BMPR1B, EML4, DPP8, TBCE, MDGA2, EIF4EBP2, BHLHA15, TSPOAP1, PDLIM5, FARP2, ZP3, MMP13, TAS1R3, NACC1, PLOD2, RAB10, ADAMTS1,
PLAUR, DMRT1, MYO1A, HUWE1, FKBP1B, PIP5K1A, HBG2, VANGL1, SFTPB, VPREB1, RUNX1, RPSA, INSL3, NOX3, DPT, FGF7, PRDM2, LRFN3, GPX3, MMP16, MIR146A, SLC3A1, RPS6KB2, NUFIP2, TSPAN7,
RXRA, SHOX, IGFBP4, ACAA1, GGH, TRARG1, PDE6B, MYO7A, BRCA1, TYRP1, MYO5B, TULP1, RAD51, TEF, VEGFC, CA11, ST13, DMXL2, ENPP6, CXCL11, BMPR2, SLC23A1, MADD, CSF3, GNG3,
GML, RASSF1, PPP2R3A, DACH1, CARD16, ROCK1P1, SYT6, SON, SELPLG, TANC2, SIN3A, GYPA, CEP120, FAT2, NFKBIB, HRK, GDF10, HOXD3, PXDN, PALS1, BAD, PRKCZ, DDIT4, KCNA3, BEX3,
NCKAP1, ZNF423, NIPSNAP1, TENM1, USP9X, PRKD1, LINGO2, CDH20, RIMKLB, ATP5PF, RUNDC3A, YES1, FAXDC2, ITGB3, HHIP, DGKG, GDF11, ERCC5, CLCF1, PHOX2B, MIR185, RAX, ACRV1, UROD, FOXO4,
ETV4, RER1, ST3GAL3, NEXMIF, PRKCD, BMP5, CACNG5, POLR2A, CPB2, ACTA2, PTPRN2, SNX27, TBCB, ADORA2B, ERGIC2, UAP1, LUZP6, FSCN3, TRIM32, SNTB2, BMX, GPR37L1, SPATS2L, SDC1, SAMSN1,
ZNF347, NCEH1, KLHL17, GATD3, SAMHD1, FZD8, STAT2, ADAM12, ARSB, NPDC1, PKD2L1, BPI, PUM2, DDX19B, GOLGA8G, GOLGA8F, GOLGA8EP, SUGT1, RGS5, SLC15A4, ATG12, ST6GALNAC5, CDC20, SCIN, CINP,
LETMD1, ABCA3, FRMD3, CYP11A1, MMP11, CXXC1, TALDO1, SALL4, IGLV2-11, TTK, ACSL1, RUNX2, ITGAD, MID2, AK6, SRCIN1, FGR, CKAP5, RAB31, NDST1, JUNB, H1-2, CHMP2A, CLCA1, CHRDL2,
LCN1, PITPNM2, MAB21L1, KIF4A, SRSF9, STARD6, AJAP1, HSPE1, ELN, LIF, SEMA4G, MYH6, SEMA6D, ANKS1B, GPR176, USP18, GRK3, POLL, FERD3L, VPS18, GRIP2, CDK14, CAPS2, MIR10B, CACNB1,
MATK, GCKR, PDE3B, CACNA1I, KIF7, RABEP1, ARID1B, ACTN4, AQP8, TNNT1, TYMS, LMTK2, KCNE1, CCR6, ZBTB3, AKR1C4, SYT13, CPA4, RGS11, ATP8A1, AQP12A, PNCK, UNC80, MRE11, NFATC3,
DOC2A, P2RY10, ZFYVE27, SGTB, MCAM, TLE5, OR4F29, PSMB10, ANKRD11, AIMP2, DOCK7, ACSBG1, CD151, DIRAS2, FOXD2, SOCS1, SMAD7, HOXA4, ABCD3, SYK, DUSP5, FZD6, PPBP, ABCB4, LRRN3,
CD177, FHIT, NINJ1, TMEFF1, SLC6A17, MYF5, TSC22D3, GABARAPL2, ST3GAL2, LDB3, SARM1, HMMR, TRIP10, KIF3C, APC, PRDM16, GMNN, GABARAPL1, IL15, RAB23, ADRB3, CRABP2, IRX2-DT, MVD, PTPRN,
ZC3H12D, RIOX2, NMNAT2, NUP62, TSPYL2, PIPOX, MAGED1, HEPH, SCN4B, GPR34, PAFAH1B2, MBNL2, CERS1, SRRM4, CD74, TMEM216, BCAR1, RBMXL1, IL23A, CYP2A13, SGIP1, GNAT3, CD5, TIA1, NSD1,
POLK, TBX3, HLA-G, CNGB3, GNG2, LST1, SPEN, LYNX1, SIX4, H6PD, NR5A2, TBXAS1, NRXN2, ADH5, APOLD1, ZNF672, LUM, KCNJ14, ABCA6, KIAA0513, LINC02694, CACNB4, MIP, SEMA3G, ACSL6,
TACC3, SPART, AP4B1, PAQR7, SDHAF1, LDHAL6B, PTP4A2, ZNF224, SULF2, STAM, TRIP12, HEY2, BGN, PDGFC, TAAR5, BAIAP3, STMN3, PLXDC2, TRADD, RGS19, MUSK, STK39, ADGRL4, PRSS1, NANP,
SGK3, SERPINH1, SNRNP40, DCAF17, FMN2, ENHO, PBX2, SYT14, GALNS, CLK4, ASIP, GPD2, USH1C, ABCA4, RIN1, KITLG, BTRC, CAPRIN1, MAPK11, ETNK1, SCN9A, SLC45A1, PIP5KL1, TIPRL, STRADA,
RAB5B, NOP56, LCMT1, MTCH2, CRABP1, GPAT3, TLE3, INPP4A, PADI4, RBX1, IFIT2, COX5B, GABRR2, CYP27B1, TET3, ATN1, KCNH7, FGF16, PHEX, DDT, THBS2, ESRRA, PLAGL1, VPS11, SKP2,
RGPD3, ETNPPL, GPRC5C, NIPA2, HCAR1, NUDT1, LILRA6, RAB15, MAP1S, PITPNM1, ALDOB, KYAT3, SYNGR3, SLCO1A2, HDAC11, FOXI1, CLEC2A, HMX3, ISM1, ADAM2, ARL4D, ADARB2, NAP1L5, PATJ, DSTN,
FTMT, FRRS1, SHMT2, B3GALNT2, SLC2A12, NECAB1, ZMYM3, REG1A, RAPGEF1, SEMA5B, PBK, MAT2A, DDX21, RHOBTB3, ELP3, DCD, GET4, ANGPTL4, BYSL, ZRANB2, SSBP3, NHERF1, CSTF2T, ADGRA2, RCHY1,
AP1S1, ERCC3, PITPNB, USF2, DYNC1I1, TRIM2, NPL, ADH4, RRN3, FES, EYA1, GPR101, SENP1, KCNK18, ACAP3, ADH1A, OLFM2, FAM135B, GDF1, CTSG, SFRP2, LIN7C, E2F4, ST3GAL1, MAN2C1,
CFP, SMPD3, RUNX1T1, HTR2B, FLCN, PGM1, EGLN3, HP1BP3, GOT1L1, SLC25A18, CFB, RGS16, PABPC1, GIPC1, ALCAM, NT5C2, ITGB2, BRD1, DCPS, GSG1L, CYP21A2, THEM5, USH2A, CACNA1E, SPSB1,
TNPO1, SYTL4, SPAG16, SYT17, WEE1, POU2F3, SEMA4A, FBXL20, GPRIN3, ADGRL1, FLRT2, CPA1, CDS2, DAAM1, PRDM8, ATF6B, MAPK8IP3, PRC1, GSAP, TGM6, ZYX, FBN1, SMAD5, RHD, IGF2BP1,
TNKS, PDGFA, EPHB4, GSTM5, LY6H, CSTA, ATP2B4, TAC4, GSTO2, LRFN1, ZNF24, CD63, SOX17, GPR83, B3GNT3, CNKSR2, CERT1, CA5A, RTP2, SYNCRIP, FANCB, ATG4C, ATP2A3, TLX1, OLFM1,
GRID1, SEPTIN9, NCBP1, SNHG29, FOXP4, TMBIM6, CAPN15, ECI2, SLC4A3, PMP2, GPC4, BMP3, PLEKHG3, TAGLN, UBR1, TRDN, MAPRE3, TECR, RBPJL, LPAR4, SLC22A6, GGCT, MARS1, MEGF11, LRIF1,
TAAR6, AKR1C3, LARGE2, RAB6A, OXGR1, MACF1, PLXNB3, FABP4, OPLAH, SHD, NAGA, FGF21, SNTG2, KCNK12, TERF2, CTNNBIP1, CD69, PRMT1, FXR1, SRRT, GPR21, E2F3, CNNM2, MIR17, ACTR2,
SLC67A1, ATP6V0A2, TGM4, ELOVL4, MED1, RAB5A, XK, B3GALNT1, CNTN3, ROCK2, CCNI, KDM6B, TBC1D24, GRM6, ITGAX, TLL1, TMEFF2, SDHC, ADH1B, HTR1E, GPR19, ELOB, RPS3, SERINC1, PREPL,
COQ2, CNGA1, KCTD8, CA5B, FUT3, GOLGA2, LRRC37A3, HOPX, BICRA, NDUFAF2, SERPINF1, LRRC37A, GLIPR1, CRADD, TNN, AGTR2, CPNE4, APC2, MAP3K20, PTK2, PPARGC1B, BHLHE23, KIF13B, CLIC4, CHN2,
NEURL1B, ARL6IP5, SERPINA5, RBMX, CHIT1, ABHD14A, PSME3, PJA1, MSH4, MAP4K2, ELK1, MITF, BDH2, CYTH2, SPRED1, NAAA, TRAPPC4, KNL1, PTPN13, GTF2B, MARK4, CASKIN1, PRKCE, CLSTN1, DCTN2,
PEX5L, ULK2, ABCC5, WNT10A, IL11, PRMT2, BNIP3L, HOXB8, USP29, MFSD2A, KCNV1, G6PC3, GM2A, GRIK5, DBX2, FCGR1A, ZNF175, HPS1, IRF8, S100P, ANO3, PKD1P6, CRIP2, MTX3, MIR22,
SLC2A6, TGIF1, SULT1B1, H2AZ1, PIAS2, ATP2C1, SLC46A1, ELF2, CDH22, DHODH, RBP2, HSPBAP1, HDHD2, BCKDHB, BLCAP, ITGA1, TNXA, TNXB, LEO1, CITED2, DDX3X, LGI2, REG3A, AURKB, MYBPC1,
ADGRE5, UNCX, HERC2, MAGEE1, PRKAR1B, BCAP31, IFNAR2, SIRPB1, ART3, DYNLL2, PTGIR, APEX1, AURKA, SGMS1, AKAP12, IL7R, ROM1, MNT, ITK, PLEKHF1, EED, ECRG4, HDGF, RHBDL1, SLC27A2,
CRIPT, PDE3A, FOXA1, LIG1, PRUNE2, NXN, NT5C, UST, TAF8, EMB, FBXL3, B3GALT4, PHB2, COL1A2, REEP5, RTEL1, EIF5A, CCL1, PIAS1, PCSK9, PATE1, ABCD4, HAX1, NCK1, ARHGAP33,
ENPP3, ST3GAL4, PRKRA, MAP2K7, CCNE1, CACNG1, CRIPTO, LRP4, GGPS1, CYP7A1, RBM15, LSP1, OR10K1, LAMA1, CMA1, EBP, WDFY1, ARHGAP17, CDH15, HIBCH, TAAR2, HSD17B3, XPC, MYO10, MIA2,
UPF3B, MCTS1, ASAH1, VAV1, STK38L, TXNL4A, POMK, NEDD9, GIPR, MAP2K6, EML1, OLFM3, PTPRU, TPK1, MTRR, MAGEC1, HSBP1, KIAA0319L, CHD8, NR1H2, ADAM19, RAB26, SMAD9, DAB2, UBE2D2,
MTX2, POTEI, FDXR, CXCR5, SLC15A3, TANC1, NBN, ICAM2, CAND2, USP2, INMT, IFNAR1, NR6A1, ESM1, SELENOF, MDM4, BLMH, SYNGR2, TSEN34, ITGA3, ATP6V0A1, BLOC1S5, ARHGAP6, H1-5, SLITRK3,
DNAJB6, CDH18, PLCB2, RNF182, SPTBN5, U2AF2, PTPRT, GIGYF2, ANKRD6, MOXD1, KCNE2, HDGFL2, SLC22A2, SERPINA3, SNX6, TSGA10, DDX11, GC, WDR4, CDC25B, COMMD1, MAP3K10, BRCA2, AHCYL1, PLB1,
CDR2L, RNASE3, OR10R2, BTC, NQO2, KDM6A, DUSP12, SEPTIN1, SLC45A2, MTSS1, BAIAP2L1, CXCR6, HSF5, PAX9, ABHD4, TK1, IRX2, AMPD3, STRN3, CC2D1B, PARD3, PDCD4, NALF2, PRG1, CYP4F3,
HAT1, PPM1K, GPC5, AP1S2, PAIP2, ARHGEF16, FGF23, DOCK11, RGS12, SOAT1, ZFPM1, MAFG, BTK, SRP72, HNRNPH2, MS4A6E, PEX5, B3GLCT, VDAC3, SCNN1D, FNDC5, HCAR2, ACOD1, AURKAIP1, HMGN3,
SLC6A20, NKX1-1, PLBD2, FOLR2, RFX3, PPM1F, GTF3C5, ADGRA1, TFPI2, ZMYND19, ING4, EYA3, SERINC5, CAPS, CDC25C, TSEN2, GPR151, ATP10B, VCX3A, TXLNA, DNAAF10, GCN1, SYF2, SLC35D3, LRATD2,
SEMA6B, CIRSR, PFDN1, BOD1, VCX, RBL2, VCX2, MIR184, CEP350, PALMD, TP53TG5, ABI3BP, VCX3B, TNFRSF10B, DPF1, SAXO4, GNAT2, CAMSAP1, CABP5, CLIC6, LAMA4, LRIG3, CEP162, MXRA8, NECAB3,
ZNF320, LRRFIP1, AGBL4, TMEM50B, WDR81, ITGAV, BCL2L12, ANKRD2, SPAG1, BTBD3, CMC2, DGKH, KIF14, YEATS4, TPBG, P2RX6, STK33, WIPF3, IQSEC1, FAHD1, NRSN2, ABHD17A, ABHD17AP1, TMEM14A, CCN3,
CRTC3, FAT3, MIR221, TNNC1, CLMN, SLC17A9, PLD6, PRKD2, ING1, AEBP1, TUBG2, MIR9-1HG, SEC23IP, RSL1D1, MAGED4B, MAGED4, PIRT, FJX1, SLC44A1, TFE3, GPR155, ST6GAL2, FBXO44, ARF4, CFAP47,
DDX54, SLC1A4, TGIF2LX, NUCB1, CHI3L2, ARR3, MXD3, PLXNC1, UBL5, CCNK, HOXD10, TNPO2, FOCAD, ST6GAL1, STXBP5L, CADPS, TRANK1, TFAP2E, PHIP, TBC1D5, DIS3L, GPR52, POLE2, CUL9, KAT6B,
CYTH4, RNASEH1, DDX1, PRKCH, GPR132, GNAI1, MICAL3, MAL2, OR6Y1, TCHHL1, VRK2, LIN54, TRMT1, COX6A1, GPR139, LRIG2, XRCC2, GPR45, AKAP7, SLC30A2, PI15, ADAT3, OVCA2, ANKHD1, GRAP,
P2RY4, GUCY1A1, TMPRSS5, CARD6, FAT4, SCGB1D1, RECK, GPR82, PPP1R14C, SPIRE2, IGFBP7, FAM193A, FRS3, DNASE1L3, GPR63, MIR222, TMEM207, ZACN, CCDC85C, COL25A1, ATAD3A, NELFE, MLF1, SLC5A6, CLDND1,
SFN, MCL1, MGAT3, NDUFA13, NDUFS1, PNMA5, OPTC, PCDHGA10, NEIL3, OR3A1, RPRM, ENKUR, XRCC5, PHACTR4, RASAL2, ANTXR2, MSI2, DEPTOR, MAGI3, GNAI3, MT1E, SMC4, WNK2, PLEKHB1, ABCA10,
PCBP2, GFRAL, BFAR, NOL8, ZNF227, MARCO, MAP4K4, ACCS, SC5D, PDE6G, IFT25, CST8, LRP10, PDE6A, CARS2, BLZF1, AKR7A3, SYNDIG1L, SYNE2, TTC27, NUDT3, UBE2J1, CXCL3, APOBEC3A, PPM1D,
DAP3, PDE4C, ABCF3, COL16A1, RXRB, MAGEH1, KCNH1, TNFRSF10C, VEZT, LIPF, DEGS1, NSMCE3, GPR79P, PSMA3, KCNS3, USP46, PIK3CD, SLIT1, DEDD, NRAP, EGFLAM, PNMA8A, ZNF124, WDR41, PNKP,
GIPC3, OR11H1, RHBDD1, HPDL, CWC27, COQ8A, CSPP1, FBXW11, OSMR, FAP, MED27, PIGN, RANGRF, SETDB1, ASMTL, ZBTB45, MFSD8, ADAT2, GPR173, PLD4, INPPL1, HERC3, SLC7A3, ZFX, SALL3,
UPF2, P2RY12, FAN1, PLEKHA1, KCNH4, HSPB3, MOB4, DDX5, APOC1, TENT2, ZNF345, CDK7, PIKFYVE, NSL1, DOP1A, DCHS1, NECTIN3, SLC30A7, FHL3, IAH1, PSMG1, KSR2, IMPG2, TP53BP2, EFL1,
CIZ1, RBM39, CDC37L1, CREBZF, GNAT1, CLDN12, WIZ, C1QTNF4, EPS8L1, PIK3CB, CORO1C, ARFRP1, L3MBTL1, DGAT2L6, ABLIM1, SKIC3, TTC8, PIK3IP1, RNF138, PNMA3, TSPAN5, PTPRO, RIOK2, PSCA, BTBD10,
RASL10A, EAPP, ABCF1, LYPD2, BBX, EIF2S3, AIPL1, LTBP4, B3GNT1, SH3KBP1, KIF20B, RIOK1, ZFP64, SP9, RIC8A, NXF5, HNRNPF, RLIM, ZNF326, ZMYND10, TCTN2, ULK3, AMTN, RPGR, GRINA,
DYRK3, RNF180, IMP3, TSHZ1, SNX2, PJA2, DUSP11, ARHGAP21, LMLN, ZNF157, RCN3, GCSAM, SLC44A2, APOBEC3B, SATB1, EFEMP1, SLURP1, COL14A1, NTAN1, RAN, UGT2A1, RCN1, SYNC, GRHL1, PAM16,
IGSF8, CDH16, FIS1, ARHGAP27, ADH7, GABPA, CNTNAP4, MCM4, HRC, SLC22A17, OR2L13, MAP2K5, LRRC8B, PCDHA1, BAZ2A, SELENOK, TIMM8A, ZSWIM5, EXOC6B, TNFRSF10A, TRIML1, INSC, COX6B1, NTN3, IGLON5,
MMAA, GPSM2, UFL1, TMEM183A, ANKRD54, PYGO2, TMEM163, OPN1LW, RAB40A, OPN1MW2, DKC1, PBX4, ABCB10, SERPINA13P, RAB40C, FXYD2, SAMD3, NUP107, PCDHA7, OPN1MW, CPLX4, CEACAM6, SLC26A11, OTUD4P1, OTUD4,
ESRP1, GLI4, FLYWCH1, C1QL4, NKAP, CFAP52, IQCB1, CRYBA1, AGBL2, GPRC5D, NKD2, BRI3, DEXI, FRAT2, CYP4F22, TRAF2, MAGEB18, PPM1H, FANCD2, PSMC2, CCRL2, TNPO3, HTATIP2, CCDC86, MPRIP,
IL12B, SUCNR1, STT3A, TMEM161B, ERMARD, RNF34, CSDC2, ARHGEF11, MT1B, PPP2R5D, RBM27, RAB9B, AP4M1, PAG1, UPRT, AMACR, ABHD11, GMDS, KCTD18, ELOVL1, IFIT3, ACSM3, LRRC37A2, DCAKD, NUP35
